Organism: Homo sapiens
Source: ChEA3 tissue library, endocrine glands
Content: genes co-expressed with the factor in samples of this tissue

Co-expressed genes (300):
RPA4, ZNF627, ZNF398, GNG12, ZNF887P, RBL1, MAGEA12, SOCS4, RP11-606P2.1, MCM7, ARRDC3, ZNF146, BAZ1B, RCOR1, RP11-272L13.4, TIPARP, SUCLA2P2, SLC9A6, MYH13, DYRK3, RALGAPA1P1, MAGEA1, DTL, ZNF441, KRT18P54,
RP4-814D15.1, PTGS2, SHOX2, MTPN, FAM111B, RP3-407E4.4, RFC5, NCR3LG1, GPNMB, MAGEC2, CRYZP1, YWHAG, USP1, YES1, ATAD2, HACD2, RP11-1070B7.2, RP11-30H9.1, EGFL6, AC073091.2, TET1P1, H4C14, ZNF367, MDFIC, RPS6KA3,
GPR3, ARL13B, RP11-959I15.1, FERMT2, EIF4H, NCAPG2, EZH2, MAGEA9B, PVR, CD70, IFRD1, ZBTB11, VMA21, NAMPTP1, ZBTB10, NUP153, MTND2P2, HNRNPA1P29, AMD1, SRPK2, ULBP3, CXADR, LBP, SLC39A14, PTAR1,
ZNF680P1, DUTP2, PTGER2, ARHGAP5, ARRDC4, KCTD9, ZNF700, MAGEA2B, RP11-330M2.4, PTBP3, PAICSP1, RP11-272L13.2, LAMP2, RAB8B, SET, SLC19A2, AHR, CFHR3, GNAT3, MKRN2, SGPP1, H2AC15, ZNF625-ZNF20, MCM10, OTOGL,
RBM24, PCSK1, RRN3, LIN54, RAD17P2, CXCL2, MMP16, TFRC, RP11-259G18.2, CDK2, PPP1R12A, RNGTT, H2AC16, B3GNT5, CSAG1, HASPIN, C4orf46, ARF1P3, H4C4, HAPLN1, SERPINB2, RP11-673E1.3, CPD, RP11-225N10.3, DDX20,
RAB9BP1, MKLN1, NF1P4, CTD-2006C1.10, NUP58, AKAP9, PNP, KLF10, KLHDC10, PAGE2, GCNT1P2, EREG, RRAGD, TOR1B, CYCS, E2F1, RP11-39C10.1, GAS2L3, ISL2, MRPS18BP2, NAMPT, NUFIP2, RNF138, SYNJ1, ZNF433,
CHD8, CEND1, H2AC11, CDC42, BRAF, CDC25A, KPNA4, HDGFL1, ADAM17, MTND4P32, H2BP1, AC004980.10, BAZ1A, VCX3A, RP11-173G21.1, RAD23B, DSCR4, KRT12, RP11-406H23.5, HBP1, ZNF625, H2BC17, CNTNAP4, OR2L1P, SLK,
RP11-77K12.1, RP11-114M5.1, FANCB, CTBP2P8, OCLM, NDUFB8P1, MFAP3, RP11-624D20.1, DSCR8, RPRD1B, ZNF473, RBBP8, TNPO2, ZNF730, XRCC3, CHD1, YWHAZ, TIFA, ADCY8, VDAC1P12, RP11-235P11.1, GPD2, POLA1, HIF1A, DMRTA1,
MAGEA3, VCX3B, CTDSPL2, HRK, PSEN1, HMGB1P14, RP11-1070B7.3, ARL5B, ZSCAN20, EPHA5, TNFAIP6, CHUK, PHB1P12, POLR3F, AP1S2, MET, URB2, H3C7, AK4, TMEM38B, RPL23AP30, KLHL25, XRCC2, ERCC6L, ODC1,
RP1-106C24.1, R3HCC1L, RP11-560A7.1, KRTAP19-1, H3C3, AGFG1, AL365181.1, CTD-2561J22.2, CLDND1, CCNE2, ZNF823, M6PR, CSTF2T, RHOQP1, REV3L, ASTE1, ZBTB34, KCTD7, DPY19L2P3, OBP2A, THAP12P3, LDHAP2, EFL1P2, TSPAN8, SPIRE1,
KLHL11, HOXA11, INSYN2A, RBM15, ZNF644, MAGEA2, HELLS, AFG2B, PPP1R3C, SAR1A, TRPC4, RBM27, RP11-335E8.1, RPL21P121, ONECUT2, FBXO33, RP11-403B2.10, MAD2L2, SEPTIN7P6, ZNF155, EXOC8, CTD-2269E23.2, CTC-398G3.2, CELF1, ZNF35,
BTBD1, RP5-1021I20.4, RPSAP13, ETF1, NUP205, HES4, H3C15, H3C14, DBF4P1, CDC6, PWWP2A, TAF9, CTB-152G17.5, CDH24, PCDH20, SOS2, DZIP1L, H2AC13, EIF4A2P2, PVRIG2P, SDCBP, FRYL, RFPL4AP3, PRL, OR52E6

Transcription factor: ZNF184 (zinc finger protein 184)
